Organism: Bos taurus
Source: Gene Ontology annotations
Aspect: molecular function
Evidence codes: IEA electronic annotation; ISS sequence or structural similarity

Genes annotated directly (4):
- AADAT (aminoadipate aminotransferase): enables, IEA; ISS
- KYAT3 (kynurenine aminotransferase 3): enables, IEA; ISS
- A0AAA9S9L4: enables, IEA
- A0AAF6YGX9: enables, IEA

GO term: L-kynurenine:glyoxylate transaminase activity
Catalysis of the reaction: L-kynurenine + glyoxylate = 4-(2-aminophenyl)-2,4-dioxobutanoate + glycine.
Identifier: GO:0047315
Synonyms: kynurenine-glyoxylate aminotransferase activity; kynurenine-glyoxylate transaminase activity
Parent terms: is a transaminase activity
